IKZF1 (IKAROS family zinc finger 1) (part 4 of 8)
Homo sapiens, GTRD 20.06

Method: at least one ChIP-seq meta-cluster of the factor in the promoter, -1000 to +100 bp from the transcription start site

Bound genes, continued:
ENSG00000259054, ENSG00000259059, ENSG00000259060, ENSG00000259068, ENSG00000259080, ENSG00000259084, ENSG00000259088, ENSG00000259096, ENSG00000259108, ENSG00000259115, ENSG00000259130, ENSG00000259132, ENSG00000259137, ENSG00000259161, ENSG00000259164, ENSG00000259171, ENSG00000259235, ENSG00000259242, ENSG00000259251, ENSG00000259265, ENSG00000259269, ENSG00000259273, ENSG00000259279, ENSG00000259301, ENSG00000259304,
ENSG00000259315, ENSG00000259316, ENSG00000259319, ENSG00000259347, ENSG00000259349, ENSG00000259354, ENSG00000259374, ENSG00000259375, ENSG00000259424, ENSG00000259425, ENSG00000259467, ENSG00000259513, ENSG00000259521, ENSG00000259522, ENSG00000259560, ENSG00000259564, ENSG00000259570, ENSG00000259577, ENSG00000259595, ENSG00000259602, ENSG00000259635, ENSG00000259669, ENSG00000259683, ENSG00000259685, ENSG00000259687,
ENSG00000259692, ENSG00000259709, ENSG00000259742, ENSG00000259753, ENSG00000259755, ENSG00000259784, ENSG00000259786, ENSG00000259788, ENSG00000259799, ENSG00000259826, ENSG00000259827, ENSG00000259844, ENSG00000259856, ENSG00000259867, ENSG00000259910, ENSG00000259923, ENSG00000259943, ENSG00000259953, ENSG00000259984, ENSG00000260000, ENSG00000260007, ENSG00000260081, ENSG00000260093, ENSG00000260101, ENSG00000260103,
ENSG00000260123, ENSG00000260148, ENSG00000260170, ENSG00000260186, ENSG00000260209, ENSG00000260219, ENSG00000260233, ENSG00000260249, ENSG00000260274, ENSG00000260281, ENSG00000260282, ENSG00000260285, ENSG00000260338, ENSG00000260342, ENSG00000260350, ENSG00000260352, ENSG00000260371, ENSG00000260395, ENSG00000260404, ENSG00000260411, ENSG00000260420, ENSG00000260430, ENSG00000260451, ENSG00000260455, ENSG00000260475,
ENSG00000260479, ENSG00000260488, ENSG00000260493, ENSG00000260498, ENSG00000260519, ENSG00000260526, ENSG00000260565, ENSG00000260572, ENSG00000260608, ENSG00000260650, ENSG00000260657, ENSG00000260669, ENSG00000260678, ENSG00000260702, ENSG00000260729, ENSG00000260735, ENSG00000260742, ENSG00000260774, ENSG00000260778, ENSG00000260803, ENSG00000260806, ENSG00000260828, ENSG00000260851, ENSG00000260861, ENSG00000260899,
ENSG00000260923, ENSG00000260927, ENSG00000260976, ENSG00000260992, ENSG00000261029, ENSG00000261067, ENSG00000261071, ENSG00000261084, ENSG00000261147, ENSG00000261202, ENSG00000261220, ENSG00000261227, ENSG00000261348, ENSG00000261416, ENSG00000261420, ENSG00000261423, ENSG00000261427, ENSG00000261431, ENSG00000261459, ENSG00000261471, ENSG00000261496, ENSG00000261522, ENSG00000261553, ENSG00000261574, ENSG00000261575,
ENSG00000261595, ENSG00000261606, ENSG00000261645, ENSG00000261717, ENSG00000261793, ENSG00000261831, ENSG00000261832, ENSG00000261884, ENSG00000261886, ENSG00000262001, ENSG00000262074, ENSG00000262099, ENSG00000262222, ENSG00000262235, ENSG00000262420, ENSG00000262481, ENSG00000262539, ENSG00000262583, ENSG00000262587, ENSG00000262633, ENSG00000262651, ENSG00000262660, ENSG00000262681, ENSG00000262691, ENSG00000262703,
ENSG00000262728, ENSG00000262772, ENSG00000262810, ENSG00000262879, ENSG00000263013, ENSG00000263017, ENSG00000263020, ENSG00000263212, ENSG00000263293, ENSG00000263307, ENSG00000263312, ENSG00000263366, ENSG00000263370, ENSG00000263505, ENSG00000263551, ENSG00000263585, ENSG00000263620, ENSG00000263682, ENSG00000263709, ENSG00000263748, ENSG00000263809, ENSG00000263862, ENSG00000263884, ENSG00000263917, ENSG00000263934,
ENSG00000263958, ENSG00000264031, ENSG00000264057, ENSG00000264066, ENSG00000264070, ENSG00000264138, ENSG00000264187, ENSG00000264289, ENSG00000264300, ENSG00000264311, ENSG00000264404, ENSG00000264488, ENSG00000264538, ENSG00000264545, ENSG00000264659, ENSG00000264668, ENSG00000264772, ENSG00000264860, ENSG00000264958, ENSG00000265008, ENSG00000265118, ENSG00000265257, ENSG00000265342, ENSG00000265451, ENSG00000265460,
ENSG00000265469, ENSG00000265690, ENSG00000265698, ENSG00000265794, ENSG00000265888, ENSG00000265916, ENSG00000266009, ENSG00000266013, ENSG00000266086, ENSG00000266101, ENSG00000266202, ENSG00000266256, ENSG00000266561, ENSG00000266604, ENSG00000266824, ENSG00000266904, ENSG00000266905, ENSG00000266906, ENSG00000266913, ENSG00000266923, ENSG00000266929, ENSG00000266933, ENSG00000266955, ENSG00000266969, ENSG00000266981,
ENSG00000267001, ENSG00000267002, ENSG00000267022, ENSG00000267036, ENSG00000267047, ENSG00000267059, ENSG00000267082, ENSG00000267099, ENSG00000267110, ENSG00000267120, ENSG00000267121, ENSG00000267140, ENSG00000267144, ENSG00000267146, ENSG00000267148, ENSG00000267173, ENSG00000267174, ENSG00000267179, ENSG00000267185, ENSG00000267191, ENSG00000267199, ENSG00000267239, ENSG00000267261, ENSG00000267265, ENSG00000267268,
ENSG00000267278, ENSG00000267280, ENSG00000267282, ENSG00000267292, ENSG00000267299, ENSG00000267312, ENSG00000267314, ENSG00000267321, ENSG00000267322, ENSG00000267325, ENSG00000267334, ENSG00000267340, ENSG00000267348, ENSG00000267352, ENSG00000267360, ENSG00000267375, ENSG00000267385, ENSG00000267395, ENSG00000267396, ENSG00000267402, ENSG00000267416, ENSG00000267422, ENSG00000267426, ENSG00000267432, ENSG00000267446,
ENSG00000267452, ENSG00000267475, ENSG00000267477, ENSG00000267484, ENSG00000267487, ENSG00000267506, ENSG00000267518, ENSG00000267519, ENSG00000267532, ENSG00000267581, ENSG00000267582, ENSG00000267583, ENSG00000267591, ENSG00000267594, ENSG00000267595, ENSG00000267598, ENSG00000267634, ENSG00000267653, ENSG00000267654, ENSG00000267658, ENSG00000267676, ENSG00000267685, ENSG00000267699, ENSG00000267706, ENSG00000267717,
ENSG00000267737, ENSG00000267740, ENSG00000267750, ENSG00000267751, ENSG00000267764, ENSG00000267765, ENSG00000267827, ENSG00000267852, ENSG00000267905, ENSG00000267952, ENSG00000267986, ENSG00000267990, ENSG00000268061, ENSG00000268100, ENSG00000268107, ENSG00000268133, ENSG00000268149, ENSG00000268157, ENSG00000268163, ENSG00000268173, ENSG00000268186, ENSG00000268266, ENSG00000268267, ENSG00000268364, ENSG00000268465,
ENSG00000268510, ENSG00000268533, ENSG00000268575, ENSG00000268643, ENSG00000268723, ENSG00000268729, ENSG00000268744, ENSG00000268750, ENSG00000268758, ENSG00000268804, ENSG00000268849, ENSG00000268858, ENSG00000268870, ENSG00000268889, ENSG00000268922, ENSG00000268957, ENSG00000269026, ENSG00000269038, ENSG00000269054, ENSG00000269107, ENSG00000269139, ENSG00000269154, ENSG00000269181, ENSG00000269243, ENSG00000269303,
ENSG00000269307, ENSG00000269321, ENSG00000269352, ENSG00000269388, ENSG00000269403, ENSG00000269476, ENSG00000269495, ENSG00000269514, ENSG00000269533, ENSG00000269547, ENSG00000269580, ENSG00000269588, ENSG00000269590, ENSG00000269646, ENSG00000269749, ENSG00000269761, ENSG00000269800, ENSG00000269859, ENSG00000269896, ENSG00000269921, ENSG00000269954, ENSG00000269961, ENSG00000269998, ENSG00000270008, ENSG00000270024,
ENSG00000270069, ENSG00000270084, ENSG00000270136, ENSG00000270149, ENSG00000270177, ENSG00000270269, ENSG00000270281, ENSG00000270299, ENSG00000270313, ENSG00000270316, ENSG00000270330, ENSG00000270332, ENSG00000270344, ENSG00000270367, ENSG00000270378, ENSG00000270419, ENSG00000270488, ENSG00000270495, ENSG00000270504, ENSG00000270562, ENSG00000270576, ENSG00000270578, ENSG00000270591, ENSG00000270607, ENSG00000270673,
ENSG00000270682, ENSG00000270689, ENSG00000270708, ENSG00000270711, ENSG00000270726, ENSG00000270753, ENSG00000270761, ENSG00000270775, ENSG00000270780, ENSG00000270872, ENSG00000270876, ENSG00000270891, ENSG00000270892, ENSG00000270902, ENSG00000270917, ENSG00000270960, ENSG00000270982, ENSG00000271002, ENSG00000271018, ENSG00000271022, ENSG00000271028, ENSG00000271040, ENSG00000271048, ENSG00000271086, ENSG00000271099,
ENSG00000271109, ENSG00000271119, ENSG00000271220, ENSG00000271299, ENSG00000271307, ENSG00000271333, ENSG00000271335, ENSG00000271350, ENSG00000271361, ENSG00000271380, ENSG00000271414, ENSG00000271418, ENSG00000271443, ENSG00000271495, ENSG00000271507, ENSG00000271538, ENSG00000271560, ENSG00000271576, ENSG00000271581, ENSG00000271616, ENSG00000271680, ENSG00000271697, ENSG00000271698, ENSG00000271727, ENSG00000271741,
ENSG00000271784, ENSG00000271849, ENSG00000271853, ENSG00000271855, ENSG00000271857, ENSG00000271888, ENSG00000271889, ENSG00000271918, ENSG00000271938, ENSG00000271949, ENSG00000271991, ENSG00000272081, ENSG00000272086, ENSG00000272145, ENSG00000272146, ENSG00000272162, ENSG00000272172, ENSG00000272192, ENSG00000272195, ENSG00000272205, ENSG00000272250, ENSG00000272259, ENSG00000272269, ENSG00000272273, ENSG00000272277,
ENSG00000272281, ENSG00000272384, ENSG00000272410, ENSG00000272438, ENSG00000272446, ENSG00000272459, ENSG00000272476, ENSG00000272502, ENSG00000272523, ENSG00000272524, ENSG00000272525, ENSG00000272556, ENSG00000272562, ENSG00000272617, ENSG00000272639, ENSG00000272645, ENSG00000272647, ENSG00000272657, ENSG00000272662, ENSG00000272663, ENSG00000272677, ENSG00000272679, ENSG00000272693, ENSG00000272694, ENSG00000272721,
ENSG00000272741, ENSG00000272752, ENSG00000272762, ENSG00000272772, ENSG00000272789, ENSG00000272822, ENSG00000272834, ENSG00000272853, ENSG00000272869, ENSG00000272894, ENSG00000272896, ENSG00000272916, ENSG00000272921, ENSG00000272931, ENSG00000272933, ENSG00000272969, ENSG00000272980, ENSG00000272994, ENSG00000273004, ENSG00000273015, ENSG00000273018, ENSG00000273025, ENSG00000273047, ENSG00000273062, ENSG00000273084,
ENSG00000273106, ENSG00000273129, ENSG00000273137, ENSG00000273154, ENSG00000273155, ENSG00000273179, ENSG00000273184, ENSG00000273189, ENSG00000273217, ENSG00000273249, ENSG00000273257, ENSG00000273269, ENSG00000273272, ENSG00000273291, ENSG00000273297, ENSG00000273299, ENSG00000273340, ENSG00000273341, ENSG00000273345, ENSG00000273432, ENSG00000273472, ENSG00000273537, ENSG00000273571, ENSG00000273586, ENSG00000273596,
ENSG00000273618, ENSG00000273654, ENSG00000273658, ENSG00000273674, ENSG00000273677, ENSG00000273712, ENSG00000273724, ENSG00000273734, ENSG00000273784, ENSG00000273812, ENSG00000273885, ENSG00000274006, ENSG00000274020, ENSG00000274075, ENSG00000274086, ENSG00000274154, ENSG00000274173, ENSG00000274212, ENSG00000274225, ENSG00000274259, ENSG00000274265, ENSG00000274322, ENSG00000274347, ENSG00000274430, ENSG00000274500,
ENSG00000274605, ENSG00000274647, ENSG00000274664, ENSG00000274740, ENSG00000274760, ENSG00000274798, ENSG00000274823, ENSG00000274836, ENSG00000274874, ENSG00000274915, ENSG00000274922, ENSG00000274934, ENSG00000275011, ENSG00000275033, ENSG00000275121, ENSG00000275146, ENSG00000275198, ENSG00000275254, ENSG00000275294, ENSG00000275348, ENSG00000275372, ENSG00000275406, ENSG00000275414, ENSG00000275613, ENSG00000275625,
ENSG00000275630, ENSG00000275645, ENSG00000275646, ENSG00000275674, ENSG00000275693, ENSG00000275784, ENSG00000275811, ENSG00000275944, ENSG00000275945, ENSG00000276087, ENSG00000276089, ENSG00000276116, ENSG00000276141, ENSG00000276185, ENSG00000276208, ENSG00000276302, ENSG00000276318, ENSG00000276556, ENSG00000276576, ENSG00000276664, ENSG00000276706, ENSG00000276718, ENSG00000276784, ENSG00000276805, ENSG00000276828,
ENSG00000276958, ENSG00000276991, ENSG00000277072, ENSG00000277108, ENSG00000277112, ENSG00000277142, ENSG00000277188, ENSG00000277192, ENSG00000277269, ENSG00000277324, ENSG00000277327, ENSG00000277444, ENSG00000277460, ENSG00000277465, ENSG00000277496, ENSG00000277511, ENSG00000277524, ENSG00000277542, ENSG00000277583, ENSG00000277599, ENSG00000277602, ENSG00000277715, ENSG00000277718, ENSG00000277748, ENSG00000277752,
ENSG00000277755, ENSG00000277782, ENSG00000277828, ENSG00000277830, ENSG00000277916, ENSG00000277922, ENSG00000277966, ENSG00000277986, ENSG00000277994, ENSG00000278013, ENSG00000278026, ENSG00000278039, ENSG00000278041, ENSG00000278045, ENSG00000278050, ENSG00000278077, ENSG00000278104, ENSG00000278144, ENSG00000278202, ENSG00000278275, ENSG00000278292, ENSG00000278324, ENSG00000278330, ENSG00000278400, ENSG00000278480,
ENSG00000278643, ENSG00000278744, ENSG00000278778, ENSG00000278813, ENSG00000278822, ENSG00000278852, ENSG00000278863, ENSG00000278883, ENSG00000278896, ENSG00000278918, ENSG00000278922, ENSG00000278928, ENSG00000278938, ENSG00000278941, ENSG00000278942, ENSG00000278952, ENSG00000278953, ENSG00000278962, ENSG00000278966, ENSG00000278977, ENSG00000278982, ENSG00000278983, ENSG00000278993, ENSG00000278999, ENSG00000279005,
ENSG00000279009, ENSG00000279023, ENSG00000279029, ENSG00000279035, ENSG00000279041, ENSG00000279048, ENSG00000279075, ENSG00000279086, ENSG00000279108, ENSG00000279114, ENSG00000279117, ENSG00000279119, ENSG00000279123, ENSG00000279126, ENSG00000279128, ENSG00000279137, ENSG00000279138, ENSG00000279140, ENSG00000279152, ENSG00000279155, ENSG00000279157, ENSG00000279164, ENSG00000279189, ENSG00000279196, ENSG00000279198,
ENSG00000279212, ENSG00000279227, ENSG00000279229, ENSG00000279230, ENSG00000279243, ENSG00000279250, ENSG00000279255, ENSG00000279257, ENSG00000279259, ENSG00000279271, ENSG00000279276, ENSG00000279281, ENSG00000279283, ENSG00000279300, ENSG00000279304, ENSG00000279306, ENSG00000279315, ENSG00000279320, ENSG00000279322, ENSG00000279329, ENSG00000279333, ENSG00000279358, ENSG00000279362, ENSG00000279366, ENSG00000279368,
ENSG00000279369, ENSG00000279396, ENSG00000279397, ENSG00000279407, ENSG00000279412, ENSG00000279422, ENSG00000279423, ENSG00000279430, ENSG00000279431, ENSG00000279446, ENSG00000279450, ENSG00000279459, ENSG00000279476, ENSG00000279489, ENSG00000279491, ENSG00000279504, ENSG00000279539, ENSG00000279573, ENSG00000279576, ENSG00000279579, ENSG00000279581, ENSG00000279583, ENSG00000279584, ENSG00000279586, ENSG00000279587,
ENSG00000279591, ENSG00000279599, ENSG00000279601, ENSG00000279602, ENSG00000279605, ENSG00000279611, ENSG00000279620, ENSG00000279631, ENSG00000279641, ENSG00000279656, ENSG00000279660, ENSG00000279684, ENSG00000279689, ENSG00000279691, ENSG00000279692, ENSG00000279693, ENSG00000279698, ENSG00000279700, ENSG00000279708, ENSG00000279713, ENSG00000279716, ENSG00000279742, ENSG00000279744, ENSG00000279748, ENSG00000279752,
ENSG00000279753, ENSG00000279764, ENSG00000279775, ENSG00000279781, ENSG00000279799, ENSG00000279803, ENSG00000279821, ENSG00000279824, ENSG00000279834, ENSG00000279840, ENSG00000279865, ENSG00000279877, ENSG00000279879, ENSG00000279886, ENSG00000279892, ENSG00000279901, ENSG00000279907, ENSG00000279925, ENSG00000279939, ENSG00000279942, ENSG00000279946, ENSG00000279957, ENSG00000279970, ENSG00000279988, ENSG00000279992,
ENSG00000279995, ENSG00000280014, ENSG00000280022, ENSG00000280032, ENSG00000280035, ENSG00000280040, ENSG00000280050, ENSG00000280053, ENSG00000280122, ENSG00000280129, ENSG00000280132, ENSG00000280138, ENSG00000280139, ENSG00000280155, ENSG00000280161, ENSG00000280166, ENSG00000280167, ENSG00000280177, ENSG00000280178, ENSG00000280186, ENSG00000280187, ENSG00000280194, ENSG00000280201, ENSG00000280211, ENSG00000280220,
ENSG00000280221, ENSG00000280232, ENSG00000280233, ENSG00000280241, ENSG00000280247, ENSG00000280254, ENSG00000280265, ENSG00000280269, ENSG00000280277, ENSG00000280283, ENSG00000280287, ENSG00000280303, ENSG00000280304, ENSG00000280308, ENSG00000280320, ENSG00000280326, ENSG00000280331, ENSG00000280332, ENSG00000280333, ENSG00000280359, ENSG00000280367, ENSG00000280388, ENSG00000280400, ENSG00000280401, ENSG00000280403,
ENSG00000280404, ENSG00000280419, ENSG00000280422, ENSG00000280423, ENSG00000280426, ENSG00000280429, ENSG00000280439, ENSG00000280440, ENSG00000280530, ENSG00000280537, ENSG00000280571, ENSG00000280603, ENSG00000280607, ENSG00000280649, ENSG00000280671, ENSG00000280717, ENSG00000280734, ENSG00000280778, ENSG00000280852, ENSG00000280893, ENSG00000280968, ENSG00000280987, ENSG00000281039, ENSG00000281126, ENSG00000281311,
ENSG00000281348, ENSG00000281420, ENSG00000281501, ENSG00000281641, ENSG00000281741, ENSG00000281760, ENSG00000281772, ENSG00000281808, ENSG00000281873, ENSG00000281938, ENSG00000282024, ENSG00000282199, ENSG00000282206, ENSG00000282278, ENSG00000282381, ENSG00000282527, ENSG00000282682, ENSG00000282718, ENSG00000282742, ENSG00000282827, ENSG00000282836, ENSG00000282840, ENSG00000282870, ENSG00000282933, ENSG00000282975,
ENSG00000282988, ENSG00000282996, ENSG00000283023, ENSG00000283040, ENSG00000283064, ENSG00000283108, ENSG00000283133, ENSG00000283138, ENSG00000283143, ENSG00000283147, ENSG00000283155, ENSG00000283162, ENSG00000283186, ENSG00000283189, ENSG00000283196, ENSG00000283201, ENSG00000283208, ENSG00000283224, ENSG00000283233, ENSG00000283234, ENSG00000283251, ENSG00000283263, ENSG00000283299, ENSG00000283321, ENSG00000283332,
ENSG00000283352, ENSG00000283354, ENSG00000283390, ENSG00000283402, ENSG00000283472, ENSG00000283485, ENSG00000283511, ENSG00000283515, ENSG00000283549, ENSG00000283563, ENSG00000283580, ENSG00000283617, ENSG00000283619, ENSG00000283620, ENSG00000283623, ENSG00000283663, ENSG00000283679, ENTPD1, ENTPD1-AS1, ENTPD2, ENTPD3-AS1, ENTPD4, ENTPD5, ENTPD6, ENTPD8,
ENTR1, ENTREP2, ENTREP3, ENY2, EOGT, EOLA1, EOLA1-DT, EOLA2, EOLA2-DT, EP300, EP300-AS1, EP400P1, EPAS1, EPB41, EPB41L1, EPB41L2, EPB41L3, EPB41L4A, EPB41L4B, EPB42, EPC1, EPC1-AS1, EPCAM, EPCIP-AS1, EPDR1,
EPHA1, EPHA1-AS1, EPHA10, EPHA3, EPHA4, EPHB1, EPHB4, EPHB6, EPHX1, EPHX2, EPHX3, EPIC1, EPM2A, EPM2A-DT, EPM2AIP1, EPN1, EPN2, EPN2-AS1, EPOP, EPOR, EPPK1, EPRS1, EPS15-AS1, EPS15L1, EPS8L1,
EPS8L2, EPSTI1, EPX, ERAL1, ERAP1, ERAP2, ERBB2, ERBB3, ERBB4, ERBIN, ERC1, ERCC1, ERCC2, ERCC3, ERCC4, ERCC5, ERCC6, ERCC6L, ERCC6L2, ERCC6L2-AS1, ERCC8, EREG, ERF, ERFE, ERG,
ERG28, ERGIC1, ERGIC2, ERGIC3, ERH, ERI1, ERI2, ERICH3, ERICH5, ERICH6, ERICH6-AS1, ERLEC1, ERLIN1, ERLIN2, ERLN, ERMAP, ERMARD, ERMN, ERMP1, ERN1, ERO1A, ERP29, ERP44, ERV3-1, ERVE-5,
ERVFRD-1, ERVH48-1, ERVK3-1, ESAM, ESAM-AS1, ESCO1, ESCO2, ESD, ESF1, ESPL1, ESPN, ESPNL, ESR1, ESR2, ESRP1, ESRP2, ESRRA, ESRRG, ESS2, ESYT1, ESYT2, ESYT3, ETAA1, ETDC, ETF1,
ETFA, ETFB, ETFBKMT, ETFDH, ETFRF1, ETHE1, ETNK1, ETNK1-DT, ETNPPL, ETS1, ETS2, ETV1, ETV2, ETV3, ETV4, ETV5, ETV6, ETV7, EVA1A-AS, EVA1B, EVA1C, EVA1CP6, EVC, EVC2, EVI2A,
EVI2B, EVI5, EVI5L, EVL, EVPL, EVPLL, EWSAT1, EWSR1, EXD1, EXD2, EXD3, EXO1, EXO5, EXOC1, EXOC2, EXOC3, EXOC3L1, EXOC3L2, EXOC3L4, EXOC4, EXOC5, EXOC6B, EXOC7, EXOC8, EXOG,
EXOSC1, EXOSC10, EXOSC3, EXOSC4, EXOSC5, EXOSC6, EXOSC7, EXOSC8, EXOSC8P1, EXOSC9, EXPH5, EXT1, EXT2, EXTL1, EXTL2, EXTL3, EXTL3-AS1, EYA1, EYA2, EYA3, EYA4, EZH1, EZR, EZR-AS1, F11-AS1,
F11R, F12, F13A1, F2R, F2RL1, F2RL2, F2RL3, F3, F5, F8, FA2H, FAABTP, FAAH2, FAAP100, FAAP20, FAAP24, FABP5P3, FABP5P5, FABP6, FADD, FADS1, FADS2, FADS3, FAF1, FAF2,
FAH, FAHD1, FAHD2A, FAHD2B, FALEC, FAM107B, FAM110A, FAM110B, FAM111A, FAM111A-DT, FAM111B, FAM114A1, FAM114A2, FAM117A, FAM117B, FAM120A, FAM120AOS, FAM120B, FAM120C, FAM124A, FAM131A, FAM131B-AS2, FAM131C, FAM133B, FAM135A,
FAM135A-AS1, FAM13A, FAM13B, FAM149A, FAM149B1, FAM149DP, FAM151B, FAM151B-DT, FAM156A, FAM162A, FAM167A, FAM167B, FAM168A, FAM168B, FAM169A, FAM171A2, FAM171B, FAM174B, FAM174C, FAM177B, FAM178B, FAM185A, FAM187A, FAM193A, FAM193B,
FAM199X, FAM204A, FAM215A, FAM216A, FAM217B, FAM219A, FAM219B, FAM21EP, FAM220A, FAM221B, FAM222A, FAM222A-AS1, FAM222B, FAM225B, FAM227A, FAM227B, FAM228A, FAM228B, FAM229B, FAM230I, FAM234A, FAM234B, FAM237A, FAM240C, FAM241A,
FAM241B, FAM24B, FAM30A, FAM32A, FAM3A, FAM3C, FAM41C, FAM43A, FAM47E, FAM53A, FAM53B, FAM53B-AS1, FAM66C, FAM76A, FAM76B, FAM78A, FAM78B, FAM81A, FAM81B, FAM86B1, FAM86B2, FAM86B3P, FAM86C1P, FAM86C2P, FAM86DP,
FAM86EP, FAM86FP, FAM86GP, FAM86HP, FAM86JP, FAM86KP, FAM86LP, FAM87B, FAM88B, FAM89A, FAM8A1, FAM91A1, FAM9B, FAM9C, FAN1, FANCA, FANCB, FANCD2, FANCE, FANCG, FANCI, FANCL, FANCM, FANK1, FAR1,
FAR2, FAR2-AS1, FAR2P2, FARP1, FARP2, FARS2, FARS2-AS2, FARSA, FAS, FASN, FASTK, FASTKD1, FASTKD3, FASTKD4, FASTKD5, FAT1, FAT2, FAT4, FAU, FAUP4, FAXC, FAXDC2, FBF1, FBH1, FBL,
FBLIM1, FBLN7, FBN1, FBN1-DT, FBN2, FBN3, FBP1, FBP2P1, FBRS, FBRSL1, FBXL12, FBXL13, FBXL14, FBXL15, FBXL16, FBXL17, FBXL18, FBXL19, FBXL19-AS1, FBXL20, FBXL3, FBXL4, FBXL5, FBXL6, FBXL8,
FBXL9P, FBXO10, FBXO11, FBXO15, FBXO16, FBXO17, FBXO22, FBXO24, FBXO25, FBXO27, FBXO28, FBXO3, FBXO30, FBXO31, FBXO33, FBXO34, FBXO34-AS1, FBXO36, FBXO38, FBXO4, FBXO40, FBXO41, FBXO42, FBXO43, FBXO44,
FBXO45, FBXO46, FBXO48, FBXO5, FBXO6, FBXO7, FBXO8, FBXO9, FBXW11, FBXW2, FBXW5, FBXW7, FBXW8, FBXW9, FCER1G, FCER2, FCF1, FCGR1A, FCGR1BP, FCGR2A, FCGR3A, FCGR3B, FCGRT, FCHO1, FCHO2,
FCHSD1, FCHSD2, FCMR, FCN1, FCN3, FCRL2, FCRL3, FCRL4, FCRL6, FCRLA, FCRLB, FCSK, FDFT1, FDPS, FDPSP4, FDPSP8, FDX2, FDXR, FECH, FEM1A, FEM1B, FEM1C, FEN1, FER, FER1L4,
FER1L5, FER1L6-AS1, FERMT1, FERMT2, FERMT3, FERRY3, FES, FETUB, FEV, FEZ2, FEZF1, FFAR1, FFAR2, FGD1, FGD2, FGD3, FGD4, FGD5, FGD5-AS1, FGD6, FGF11, FGF13, FGF14-AS2, FGF16, FGF18,
FGF21, FGF5, FGF7, FGF8, FGF9, FGFBP2, FGFBP3, FGFR1OP2, FGFR2, FGFR3P6, FGFR4, FGFRL1, FGGY, FGL2, FGR, FH, FHAD1, FHAD1-AS1, FHIP1A, FHIP1B, FHIP2A, FHIP2B, FHIT, FHL1, FHL1P1,
FHL2, FHL3, FHOD1, FHOD3, FIBCD1, FIBP, FICD, FIG4, FIGNL1, FILIP1, FILIP1L, FIP1L1, FIRRE, FIRRM, FIS1, FITM1, FITM2, FIZ1, FJX1, FKBP10, FKBP11, FKBP14, FKBP15, FKBP1A, FKBP2,
FKBP3, FKBP4, FKBP5, FKBP7, FKBP8, FKBP9, FKBPL, FKRP, FKTN, FKTN-AS1, FLACC1, FLAD1, FLCN, FLG-AS1, FLI1, FLII, FLJ13224, FLJ30679, FLJ33534, FLJ38576, FLJ46284, FLNA, FLNB, FLNB-AS1, FLNC,
FLNC-AS1, FLOT1, FLRT3, FLT1P1, FLT3, FLT3LG, FLVCR1, FLVCR1-DT, FLVCR2, FLYWCH1, FLYWCH1-AS1, FLYWCH2, FMC1, FMC1-LUC7L2, FMN1, FMNL1, FMNL3, FMO1, FMO4, FMO5, FMR1, FMR1-AS1, FN1, FN3KRP, FNBP1,
FNBP1L, FNBP4, FNDC1, FNDC10, FNDC11, FNDC3A, FNDC3B, FNDC4, FNDC5, FNDC7, FNIP1, FNIP2, FNTA, FNTB, FO704657.1, FOCAD, FOCAD-AS1, FOLH1, FOLR1, FOLR2, FOLR3, FOS, FOSB, FOSL1, FOSL2,
FOXA1, FOXA3, FOXC1, FOXD1, FOXG1, FOXJ2, FOXJ3, FOXK1, FOXK2, FOXL1, FOXL2, FOXL2NB, FOXM1, FOXN2, FOXN3, FOXN3-AS2, FOXO1, FOXO3, FOXO4, FOXP1, FOXP2, FOXP4, FOXP4-AS1, FOXRED1, FOXRED2,
FOXS1, FP325330.2, FPGS, FPGT, FPGT-TNNI3K, FPR1, FPR2, FRA10AC1, FRAS1, FRAT1, FRAT2, FRG1, FRG1-DT, FRG1BP, FRG1HP, FRG2KP, FRMD1, FRMD3, FRMD4A, FRMD4B, FRMD6, FRMD6-AS1, FRMD7, FRMD8, FRRS1,
FRS2, FRS3, FRY, FRYL, FSAF1, FSBP, FSCN1, FSCN3, FSD1, FSD1L, FSD2, FSIP1, FST, FSTL3, FTCD, FTCDNL1, FTH1, FTL, FTO, FTSJ1, FTSJ3, FTX, FUBP1, FUBP3, FUCA1,
FUCA2, FUNDC1, FURIN, FUS, FUT1, FUT3, FUT4, FUT5, FUT6, FUT7, FUT8, FUZ, FXN, FXR1, FXR2, FXYD2, FXYD3, FXYD5, FXYD6, FXYD6-AS1, FXYD7, FYB1, FYCO1, FYN, FYRD1,
FYTTD1, FZD1, FZD2, FZD3, FZD4, FZD4-DT, FZD5, FZD6, FZD8, FZD9, FZR1, G0S2, G2E3, G2E3-AS1, G3BP1, G3BP2, G6PC3, G6PD, GAA, GAB1, GAB2, GABARAP, GABARAPL1, GABBR1, GABBR2,
GABPA, GABPB1, GABPB2, GABRA5, GABRB3, GABRE, GAD1, GAD2, GADD45A, GADD45B, GADD45G, GADL1, GAK, GAL3ST1, GAL3ST4, GALC, GALE, GALK1, GALK2, GALM, GALNS, GALNT1, GALNT12, GALNT14, GALNT18,
GALNT18-AS1, GALNT3, GALNT4, GALNT5, GALNT6, GALNT7, GALNT7-DT, GALNT8, GALNT9, GALP, GALT, GAN, GANC, GAPDH, GAPDHP16, GAPDHP22, GAPDHP49, GAPDHP54, GAPLINC, GAPVD1, GAR1, GAR1-DT, GAREM1, GAREM2, GARIN1B,
GARIN2, GARIN5A, GARNL3, GARRE1, GARS1, GART, GAS1RR, GAS2, GAS2L1, GAS2L3, GAS5, GAS6, GAS6-DT, GAS7, GASK1A, GATA1, GATA3, GATA3-AS1, GATA4, GATA5, GATAD1, GATAD2A, GATAD2B, GATB, GATC,
GATD1, GATD1-DT, GATM, GBA1, GBA1LP, GBA2, GBE1, GBF1, GBGT1, GBP1, GBP3, GBP4, GBP5, GBP6, GCA, GCAT, GCAWKR, GCC2, GCC2-AS1, GCDH, GCH1, GCHFR, GCK, GCLC, GCLM,
GCN1, GCNA, GCNT1, GCNT1P3, GCNT2, GCNT2P1, GCOM1, GCSAM, GCSH, GCSIR, GDA, GDAP1, GDAP2, GDE1, GDF11, GDF15, GDF2, GDF3, GDF5, GDF6, GDF9, GDI1, GDI2, GDPD2, GDPD5,
GDPGP1, GEM, GEMIN4, GEMIN5, GEMIN6, GEMIN7, GEMIN8, GEN1, GET1, GET3, GET4, GFAP, GFER, GFI1, GFI1B, GFM1, GFM2, GFOD1, GFOD2, GFPT1, GFPT2, GFRA2, GFRA3, GFUS, GFY,
GGA1, GGA2, GGA3, GGACT, GGCT, GGCTP1, GGCX, GGH, GGNBP2, GGPS1, GGT1, GGT5, GGT7, GH1, GHDC, GHET1, GHR, GHRHR, GHRL, GHRLOS, GID4, GID8, GIGYF1, GIGYF2, GIHCG
